mating pheromone secretion involved in positive regulation of conjugation with cellular fusion
Candida albicans SC5314, Gene Ontology annotations

The regulated release of a mating pheromone, a peptide hormone that induces a behavioral or physiological response(s) from a responding organism or cell, that positively regulates a conjugation process that results in the union of cellular and genetic information from compatible mating types.

Identifier: GO:0071631
Synonyms: mating-type pheromone secretion involved in conjugation with cellular fusion
Parent terms: is a positive regulation of conjugation with cellular fusion; is a mating pheromone secretion
Aspect: biological process
Evidence codes: IMP mutant phenotype

Genes annotated directly (1):
- HST6 (ATP-binding cassette alpha-factor transporter): acts upstream of or within, IMP PMID:12453220
